neuron calcium transient levels variant
Caenorhabditis elegans, WormBase phenotype annotations

The degree of stimulus-evoked calcium concentration changes differs from that of controls.

Identifier: WBPhenotype:0002199
Parent terms: is a neuron physiology phenotype

Genes whose perturbation gives this phenotype (10):
- ttx-3 (LIM/homeobox protein ttx-3): (allele) WBPaper00049050
- egl-30 (Guanine nucleotide-binding protein subunit alpha): (allele) WBPaper00037778
- tax-4 (Cyclic nucleotide-gated channel): (allele) WBPaper00049050
- Y54G11A.22: (allele) WBPaper00060133
- cmk-1 (Calcium/calmodulin-dependent protein kinase type 1): (allele) WBPaper00049050
- ire-1 (Serine/threonine-protein kinase;non-specific serine/threonine protein kinase): (allele) WBPaper00052970
- crh-1 (CREB homolog crh-1): (allele) WBPaper00039855
- gar-3 (Muscarinic acetylcholine receptor gar-3): (allele) WBPaper00041216
- Y54G11A.24: (allele) WBPaper00060133
- ctl-2 (Peroxisomal catalase 1): (allele) WBPaper00060133
